ncRNA processing (GO:0034470)
Caenorhabditis elegans, WormEnrichr library GO Biological Process AutoRIF Predicted zscore

Set type: genes predicted for the term from their co-expression with genes already linked to it

Genes (200):
F45F2.10, him-1, cmtr-1, mcm-2, ubr-5, lex-1, scc-2, T23H2.3, gsox-1, wdr-5.3, luc-7L3, cbd-1, tbcd-1, T19B4.5, kin-4, Y41D4B.4, F33E11.3, snrp-200, mel-28, ztf-20, sqv-5, wago-1, emb-5, hsr-9, W04A8.6,
scc-1, smc-3, mip-2, cip-2A, apc-1, srgp-1, magu-1, attf-3, smc-6, K11H3.4, mut-7, ani-1, ssl-1, ppm-1.D, par-3, glp-1, C50F2.2, citk-2, cnk-1, mrp-7, cye-1, npp-14, nefr-1, rev-3, pold-1,
pqn-87, Y48G1C.8, let-765, wve-1, pole-1, slmp-1, mask-1, M04F3.5, duo-1, M03C11.3, unc-71, npp-9, npp-10, pqn-20, rme-2, snpc-4, drp-1, Y59A8B.21, atm-1, nmy-2, smc-4, T24B8.7, isw-1, npp-15, T16G12.6,
ced-3, tmem-131, D1044.6, nos-3, klp-19, lin-36, ints-2, mrp-4, nfi-1, K12D12.5, duo-3, ints-1, hmp-2, orc-1, R119.1, trr-1, imb-2, npp-21, nemp-1, hira-1, wee-1.3, mre-11, apr-1, M106.2, mcd-1,
bltp-2, mex-1, Y53F4B.9, Y50D7A.8, npp-3, Y77E11A.7, hrde-1, ama-1, sinh-1, sur-2, dgk-4, prp-8, sas-1, F31F6.1, aspm-1, npp-12, dock-11, K05C4.4, rod-1, hcp-1, psme-4, F31F6.3, tim-1, mlst-8, C01F1.6,
let-711, met-2, dog-1, smgl-2, scc-3, F56C9.10, apc-17, rcor-1, zyg-9, dhhc-8, ttc-17, ptc-1, gld-4, taf-6.2, F31F6.2, icp-1, sin-3, nos-1, crml-1, T07C4.3, sumv-1, athp-2, plk-1, ZK688.5, pgap-1,
F26F2.7, gex-3, ubxn-3, uba-2, F54E12.2, snf-6, C32D5.10, R10H10.7, F54B3.1, npp-7, par-4, npp-8, rbm-26, lotr-1, clk-2, btf-1, ifet-1, F25G6.9, dagl-2, tlk-1, rtel-1, hrpu-1, unc-40, dna-2, ythc-2,
sel-5, lin-13, gla-3, inpp-4B, gon-4, vab-1, B0511.12, tra-2, athp-1, npp-6, F41H10.3, Y56A3A.16, top-2, sep-1, arid-1, cpg-1, F26G1.1, wrn-1, pod-1, rsa-2, Y57A10A.31, R10E4.11, rmh-1, msh-6, pqn-59
